# HMGN3 (high mobility group nucleosomal binding domain 3)

Organism: Homo sapiens
Source: ChEA3 tissue library, fibroblast
Content: genes co-expressed with the factor in samples of this tissue

Co-expressed genes (300):
FKBP3, SEM1, GCSH, H3-3A, PSMA2, SUMO2, ABRACL, SUMO1, NDUFA5, RBIS, SNRPF, COX16, MRPL13, KGD4, DNAJC19, MRPL50, POLR2K, CISD2, SAP18, UBE2N, TXN, NDUFB6, PFDN4, TMA7, TOMM5,
SNRPB2, STMP1, SNRPG, SELENOK, COX6C, IER3IP1, ACOT13, RBX1, SELENOT, HSBP1, MOB4, C1D, LSM6, SRP14, SOD1, CYCS, SERF1A, TXNDC17, RAMAC, COXFA4, ARL3, CACYBP, LARP7, SS18L2, SVIP,
MRPS14, MRPS21, RPA3, MRPL19, COX5B, ATP5MC3, SNRPD3, FAM162A, NBDY, TIMM9, COX17, FABP5, XTBD1, POMP, TRMT10C, PSMA4, COX20, CISD1, UQCR10, HSPE1, VCF2, MKKS, LSM3, NDUFB4, BTF3L4,
ERG28, ELOC, EEF1E1, SKP1, COX7B, MRPL57, NDUFB3, CWC15, NUDCD2, PLAAT3, ARLN, NDUFC2, RCN2, UBE2L3, RPL36AL, TMEM167A, TAF12, CMC1, MNAT1, HMGB1, VPS29, RHEB, PSMB2, SDHAF2, ATP6V1G1,
NSL1, POLR2J, COX7A2, TMEM14A, TOMM22, REEP5, EIF4E, SPCS2, COMMD6, C11orf58, SMN2, MED4, TSPAN6, NDUFC1, BCCIP, UBE2V2, SMIM30, GEMIN7, C14orf119, UQCRFS1, NDUFA6, DERL2, GPN3, CHCHD1, SELENOH,
GTF2A2, COA3, DNAJC15, PIN4, DIMT1, UQCC3, UQCR11, ASF1A, NTPCR, DPH3, SDHAF3, CAMTA1, MRPS17, DMAC1, BLOC1S1, UQCRQ, CETN2, POLR2L, GET1, TMEM242, PIP4P2, C1orf52, MRPL3, ATP5MG, DUT,
TIMM8A, NDUFAF4, SNRPD1, PAIP2, PSMA3, USP8, PTS, HPF1, UBE2D3, HINT1, MRPL17, KNOP1, SF3B6, RBM8A, RPEL1, MAGOHB, TUSC2, EID1, CETN3, AIMP1, FUNDC1, RAB4A, POLE4, EIF3M, C14orf39,
MYCBP, AP1S2, VTA1, MRPL22, CAPZA2, COX11, PHB1, ENY2, BOLA3, ATG5, DPY30, NDUFA2, SNRNP25, MPLKIP, MRPL1, LSM5, CHMP5, CHMP2B, COPS8, MRPL32, PSMG4, HYPK, KCP, NUDT5, GMFB,
BUB3, MCMDC2, UFM1, GADD45GIP1, TMX1, MRPL33, CIAO2A, MRPL42, SMIM26, SERF2, SMIM10L1, TMEM126B, TERF1, ATP5PO, MRPL11, ATP5ME, UQCC5, VAPA, PAFAH1B2, PNRC2P1, LLPH, PNPLA4, FDX1, RPL15, NFU1,
PSMC2, PRDX1, MRPS18C, ARL5A, CNOT7, RSL24D1, DSTN, TMEM218, TPMT, SDHAF4, ABT1, HIGD1A, SET, C15orf61, RP11-345J4.5, RWDD1, BET1, EIF2B2, RP11-130L8.3, ERVK3-1, HIKESHI, ACP1, COX7A2L, TXNDC9, EXOSC8,
RGS16, PDCD10, POLR2F, RTKN2, NOL7, PAK1IP1, RP11-179A10.2, MRPL14, PRDX3, SRP9, SRA1, NTMT1, RABIF, MGST3, DRG1, H3-3B, TCEAL8, SLC25A53, DNAJA1, AC027612.6, YWHAE, KATNBL1, CMC2, AP000568.2, TMSB15A,
LYRM4, DNAJC8, CRIPT, GNG11, SERP1, RAB11A, TMEM258, ACTR6, PET100, TIMM13, MRPL35, ATP5PF, NDUFA3, ARL6IP5, MPHOSPH6, TBCA, TCEAL9, SLIRP, RPS27L, C5orf63, TAF9, MED7, CSTB, ZNG1B, SSBP1
